regulation of calcium-mediated signaling
Mus musculus, miEAA, miRPathDB GO Biological process mature

microRNAs (1):
- mmu-miR-16-5p
